# PMC4486424 F6

Organism: Homo sapiens
Source: Enrichr library PFOCR Pathways 2023
Set type: genes read from a pathway figure of a published paper
Resource: https://pfocr.wikipathways.org/

Genes (12):
- EGF (epidermal growth factor)
- CASP8 (caspase 8)
- MEIS1 (Meis homeobox 1)
- MEIS2 (Meis homeobox 2)
- WT1 (WT1 transcription factor)
- TP73 (tumor protein p73)
- TGFB1 (transforming growth factor beta 1)
- TRP73
- TIMP1 (TIMP metallopeptidase inhibitor 1)
- CDKN2B (cyclin dependent kinase inhibitor 2B)
- BCL2L1 (BCL2 like 1)
- TP53 (tumor protein p53)

Study: PMC4486424
